Organism: Homo sapiens
Source: miEAA, miRPathDB Reactome mature

microRNAs (39):
hsa-miR-101-5p, hsa-miR-106a-5p, hsa-miR-1178-3p, hsa-miR-125a-5p, hsa-miR-143-3p, hsa-miR-145-5p, hsa-miR-146a-5p, hsa-miR-146b-5p, hsa-miR-15a-5p, hsa-miR-185-5p, hsa-miR-195-5p, hsa-miR-2054, hsa-miR-21-5p, hsa-miR-2114-5p, hsa-miR-214-3p, hsa-miR-302b-5p, hsa-miR-302d-5p, hsa-miR-3134, hsa-miR-3152-3p, hsa-miR-34a-5p, hsa-miR-34b-3p, hsa-miR-423-3p, hsa-miR-4509, hsa-miR-451a, hsa-miR-4744,
hsa-miR-493-3p, hsa-miR-5696, hsa-miR-579-3p, hsa-miR-584-5p, hsa-miR-624-5p, hsa-miR-6510-5p, hsa-miR-664b-3p, hsa-miR-668-3p, hsa-miR-6716-5p, hsa-miR-6760-5p, hsa-miR-6853-5p, hsa-miR-6872-3p, hsa-miR-892b, hsa-miR-9-3p

microRNA set: Toll Like Receptor TLR6:TLR2 Cascade
